autosomal dominant nonsyndromic deafness 81
Caenorhabditis elegans, Alliance of Genome Resources disease annotations

An autosomal dominant nonsyndromic deafness that has material basis in heterozygous mutation in the ELMOD3 gene on chromosome 2p11.

Identifier: DOID:0070608
Synonyms: autosomal dominant deafness 81; DFNA81; HEARING LOSS, AUTOSOMAL DOMINANT 81
Parent terms: is a autosomal dominant nonsyndromic deafness
Evidence codes: IEA electronic annotation

Associated genes (1):
- elmd-1 (ELMO domain-containing protein;ELMO domain-containing protein C56G7.3): implicated via orthology, IEA based on ELMOD3 (Hsa)
